# ribonuclease inhibitor activity

Organism: Canis lupus familiaris
Source: Gene Ontology annotations
Aspect: molecular function
Evidence codes: IEA electronic annotation

Binds to and stops, prevents or reduces the activity of ribonuclease.

Genes annotated directly (1):
- RNH1 (ribonuclease/angiogenin inhibitor 1): enables, IEA

Further genes annotated to more specific terms (2):
A0A8I3MQ85, TMBIM6

Identifier: GO:0008428
Synonyms: RNA nuclease inhibitor activity
Parent terms: is a nuclease inhibitor activity
Child terms with annotated genes: endoribonuclease inhibitor activity (2)
